Organism: Caenorhabditis elegans
Source: Alliance of Genome Resources disease annotations
Evidence codes: IEA electronic annotation

Associated genes (1):
- daf-4 (Cell surface receptor daf-4;Serine/threonine-protein kinase receptor;receptor protein serine/threonine kinase): implicated via orthology, IEA based on ACVR2B (Hsa)

Disease: visceral heterotaxy 4
A visceral heterotaxy that is has material basis in heterozygous mutation in the ACVR2B gene on chromosome 3p22.
Identifier: DOID:0051019
Synonyms: HTX4; Visceral Heterotaxy 4, Autosomal
Parent terms: is a visceral heterotaxy
